Organism: Saccharomyces cerevisiae S288C
Source: Gene Ontology annotations
Aspect: molecular function
Evidence codes: EXP inferred from experiment; IBA biological aspect of ancestor; IDA direct assay; IEA electronic annotation

Genes annotated directly (1):
- NCL1: enables, EXP PMID:10445884; IDA (has input YNCD0017W; has input S-adenosyl-L-methionine) PMID:10445884; IDA (has input SUP2; has input S-adenosyl-L-methionine) PMID:10445884; IEA; 1 more

GO term: tRNA (cytidine-N5)-methyltransferase activity
Catalysis of the reaction: a cytidine in tRNA + S-adenosyl-L-methionine = a 5-methylcytidine in tRNA + S-adenosyl-L-homocysteine + H+. This modification can occur on several residues, including cytidine(34), cytidine(40), cytidine(48), and cytidine(49).
Identifier: GO:0016428
Synonyms: tRNA (cytidine-5-)-methyltransferase activity; tRNA (cytosine-5-)-methyltransferase activity
Parent terms: is a tRNA (cytidine) methyltransferase activity
